P-type transmembrane transporter activity
Candida parapsilosis CDC317, Gene Ontology annotations

Primary active transporter that auto-phosphorylates (hence P) at a key conserved aspartate residue, generating a conformational change that allows transport of the substrate. Hydrolysis of the phosphorylated Asp residue, catalyzed by the actuator (A) domain, results in another state with occluded substrates. Upon dissociation of Mg2+ and Pi, the enzyme reverts to the initial state, in which the counter-transported substrate is released into the cytosol.

Identifier: GO:0140358
Synonyms: E1-E2 ATPase; P-type ATPase
Parent terms: is a ATPase-coupled transmembrane transporter activity
Child terms with annotated genes: P-type ion transporter activity (1)
Aspect: molecular function
Evidence codes: IEA electronic annotation

Genes annotated directly (2):
- SPF1 (ion-transporting P-type ATPase): enables, IEA
- CPAR2_206320 (putative acid anhydride hydrolase): enables, IEA
